Organism: Homo sapiens
Source: ChEA3 tissue library, colon
Content: genes co-expressed with the factor in samples of this tissue

Co-expressed genes (300):
PGAM2, KRT73, HCG27, CELF6, PHF24, RNASE3, RP11-403P17.5, SIGLEC22P, ZCCHC18, ANTXRLP1, FAM238A, VPS11, RP11-574K11.31, RP3-465N24.5, ZFP92, CLEC20A, ZNF512, KRT89P, AC073135.8, CICP6, STRIP1, C5orf67, RP11-106M3.2, RP11-434D12.1, KIF28P,
CPLX3, PPP1R2P1, KIZ, RPSAP41, OR2A1, IFITM4P, TRGV1, NUP210P3, RP11-403I13.9, RP4-777O23.3, CTC-295J13.3, GLUD1P6, ENPP7P3, RFPL1, RP11-157L3.6, CTXN2, RP1-172N19.1, RP11-84A14.6, RPL13P6, AC131097.4, HMGN2P47, RP11-481L19.3, RP11-885B4.2, AC007228.8, MOXD2P,
AC004381.8, DEFB109D, DEFB109B, CTD-2207L17.1, PGBD4P3, SPDYE18, RP11-15B24.3, GIMD1, GRIFIN, DEFB131A, RP11-382B18.5, ENPP7P7, RP11-433C9.3, NBPF5P, RP11-403I13.4, GPR79P, CTD-2313N18.7, OR5BK1P, RP3-511B24.5, RP11-481L19.2, PFN1P3, RP11-369J21.13, DASS-23B5.1, SPINK7, AC213203.1,
AC144568.4, RP11-12A20.11, RP11-192I24.1, FAM25G, RP11-303G3.6, RP11-262H14.11, HMGN2P35, AC130709.1, SERTM2, RP11-204M4.2, XX-FW81066F1.2, HMGN2P38, FAM25BP, AC025263.3, AP005242.1, OR5AH1P, RP13-210D15.4, OR52H2P, AC090958.5, PZP2P, PTP4A1P6, PDZK1P1, RP11-690I21.3, HCG22, PFN1P6,
AC016582.2, PFN1P4, HSFY2, AC005779.2, CEACAM20, MRPL35P3, SIGLEC16, ESRRAP2, BMS1P7, RP13-210D15.9, CLDN34, RP11-141C7.5, OR8T1P, RP11-23J9.7, ZNF705A, PARP4P3, CDRT15, AP002884.2, PRSS51, FMO2, UBE2Q2P11, RP11-266K4.1, PGA5, RP11-74M13.5, RP4-614O4.11,
TTC36, RP11-119D9.4, RP11-508N22.9, TDH, SULT1A3, RP11-1221G12.2, DEFB109A, HMGB1P35, RP11-553K23.2, AC007283.4, MED28P7, MGAM2, AC114737.3, ZNF839P1, AC010642.2, KCNK4, CYP4A26P, FAM25A, RP11-495P10.10, RP11-343C2.7, ENPP7P2, ENPP7P1, PLGLA, RP11-100G15.12, RP11-23J9.6,
ENPP7P4, AC009120.3, RP11-343C2.9, ETDB, CCDC179, CTD-2547E10.6, RP11-98L12.2, COL6A4P2, ERLEC1P1, GABARAPL3, PFN1P10, RP11-69H7.2, BP-2171C21.2, RP11-404P21.9, AC018804.6, RP11-295P9.13, RAB40AL, RP11-402G3.5, ST3GAL1P1, ACOT6, NFATC3, ZNF883, RP11-727A23.8, RP5-937E21.8, BMS1P3,
GOLGA8M, ULK4P2, RP11-50E11.2, RP11-474N8.9, ADAM20P1, NIPA2P1, OR52V1P, RP11-214K3.25, MRPS6P2, HMGN2P27, TEX21P, CSPG4P13, RPS21P4, BTNL10P, RP11-586K12.13, BMS1P4, CTC-250P20.2, PFN1P8, PPP1R2P2, ABCB1, RP11-402G3.3, UOX, TRAJ53, RBMY2EP, RP4-533D7.3,
SMURF2P1, GPR61, CR848007.2, RP11-248C1.3, TRIM17, PCBP2, RP11-64D22.5, GS1-124K5.8, SCAMP1, CEP164P1, TMED11P, OR6E1P, AC055876.1, RP11-206L10.8, RP11-440I14.4, RP11-100G15.10, AC010547.9, CD99P1, BMS1P2, ZNF550, NKX2-2, U82670.9, FAM86HP, SLC6A21P, ANKRD18CP,
RP11-113C12.4, TRIM26BP, OR14A2, HNRNPA1P62, KDM8, AL365273.1, H1-12P, GLUD1P2, AL078584.1, ALX3, RP11-505K9.4, RP13-33H18.1, LGALS9DP, TPBGL, LA16C-306E5.2, UBE2L2, RP11-6B6.3, CH17-478G19.2, RP11-231C14.6, NUPR2, OR7E13P, RP11-330M2.4, RP11-12A20.13, RP11-894J14.5, RNF126P1,
RP11-340E6.1, ZNF337, CSPG4P5, RP11-1223D19.1, RAB28P5, LMAN1L, RP11-123K3.4, CAPN3, CADM3, RP11-741G21.1, GFOD3P, TRGV2, RPL23AP34, RP11-763B22.3, RP11-55J15.2, ATE1OSP, CCDC192, CTC-459F4.6, RP5-875O13.6, MT1CP, RPL7P42, LILRP2, CYP4F29P, IMPA1P1, NPIPB1P,
SLC25A24P1, PTCHD3P1, RP11-392E22.5, CTD-2574D22.6, AC023908.1, SNX18P26, FAM27D1, CCL27, FAM187B2P, GJA9, AC092835.2, RP11-645C24.4, FAM231D, RP11-58C22.1, AF011889.5, SMIM26, RP11-848G14.2, SPTLC1P1, YTHDF3, SERHL2, KRTAP5-2, NRN1L, AGAP7P, AC000095.12, RIOX1

Transcription factor: ZBTB32 (zinc finger and BTB domain containing 32)
